Organism: Homo sapiens
Source: TFLink, small- and large-scale evidence

Targets (2787):
AACS, AAGAB, AATF, ABAT, ABCA2, ABCA3, ABCA5, ABCA7, ABCB6, ABCB9, ABCC12, ABCF2, ABCG4, ABHD12, ABHD15, ABHD17A, ABHD17B, ABHD18, ABHD5, ABHD6, ABL1, ABR, ABTB1, ACADSB, ACAN,
ACAP1, ACAP2, ACAP3, ACAT1, ACAT2, ACD, ACE, ACO2, ACOT7, ACOT8, ACOT9, ACOX3, ACP4, ACSBG1, ACSF3, ACTB, ACTN1, ACTN4, ACTR3, ACTR3C, ACTR8, ACTRT3, ACYP2, ADAM12, ADAM28,
ADAM29, ADAM8, ADAMTS1, ADAMTS10, ADAMTS18, ADAMTS3, ADAMTSL2, ADAMTSL5, ADAP1, ADARB2, ADCK2, ADCY1, ADCY3, ADCY4, ADCY5, ADCY7, ADD1, ADD2, ADGRA2, ADGRF1, ADGRF3, ADGRG1, ADHFE1, ADK, ADM,
ADNP2, ADORA2A, ADPGK, ADPRM, ADRA1A, ADSS1, AEBP2, AFF1, AGA, AGAP3, AGBL3, AGBL5, AGPAT3, AGTRAP, AHI1, AHNAK, AIFM3, AIMP2, AIPL1, AIRE, AKAP5, AKAP8L, AKR1D1, AKT1, ALDH3A2,
ALDH3B1, ALDH3B2, ALDH4A1, ALDH5A1, ALDH6A1, ALDOA, ALG2, ALKAL1, ALKBH7, ALOX12, ALYREF, AMDHD2, AMER3, AMH, AMOTL1, AMPD2, AMT, ANAPC11, ANAPC2, ANG, ANGPTL2, ANGPTL8, ANHX, ANK1, ANKMY1,
ANKRA2, ANKRD10, ANKRD11, ANKRD13D, ANKRD2, ANKRD20A3P, ANKRD23, ANKRD24, ANKRD28, ANKRD30B, ANKRD33B, ANKRD34B, ANKRD36B, ANKRD63, ANKS1A, ANKS1B, ANKS3, ANKZF1, ANO10, ANO3, ANO4, ANP32B, ANPEP, ANTKMT, ANXA2,
ANXA8L1, AP1M1, AP2A2, AP2B1, AP3B1, AP3D1, AP3M1, AP5Z1, APLP1, APMAP, APOBEC3A, APP, APRT, APTX, AQP1, ARAP1, ARC, ARFGAP1, ARFGAP2, ARFRP1, ARHGAP1, ARHGAP21, ARHGAP22, ARHGAP25, ARHGAP39,
ARHGAP4, ARHGAP40, ARHGAP45, ARHGAP8, ARHGAP9, ARHGDIA, ARHGDIG, ARHGEF1, ARHGEF15, ARHGEF17, ARHGEF3, ARHGEF33, ARHGEF4, ARHGEF40, ARIH2, ARL16, ARL6IP1, ARL8B, ARMC2, ARMC5, ARPC1A, ARPC5, ARPC5L, ARPP21, ARRB1,
ARRDC1, ARTN, ASAH1, ASB13, ASCC2, ASCL5, ASGR2, ASL, ASPDH, ASPG, ASPHD1, ASPSCR1, ASS1, ASZ1, ATAD2, ATAD2B, ATAD3C, ATCAY, ATF5, ATG10, ATG101, ATG2A, ATG9A, ATN1, ATP11A,
ATP13A1, ATP13A2, ATP13A4, ATP1A1, ATP2C2, ATP4A, ATP5F1D, ATP5ME, ATP6AP1, ATP6V0A4, ATP6V0C, ATP6V0D1, ATP8B3, ATP9B, ATPSCKMT, ATRAID, ATXN10, ATXN7L3, AURKB, AVL9, AVP, AVPR1B, AZIN2, B4GALT7, B9D1,
BAALC, BABAM2, BAG5, BAG6, BAHCC1, BAIAP2, BAIAP3, BANP, BBIP1, BBLN, BCAM, BCAR3, BCL11A, BCL2L11, BCL2L2, BCL9, BCR, BDH1, BEGAIN, BEST2, BFSP1, BICD2, BIN1, BIRC7, BLM,
BLOC1S6, BMI1, BNC2, BOD1, BOLL, BOP1, BORCS8, BPHL, BRAT1, BRD1, BRD10, BRD3, BRD9, BRICD5, BRME1, BRSK2, BRWD1, BSG, BTBD19, BTG1, BTRC, BZW1, C10orf143, C11orf21, C12orf42,
C12orf57, C16orf89, C16orf95, C17orf100, C17orf107, C17orf67, C18orf54, C19orf38, C19orf73, C1orf216, C1QTNF12, C1QTNF8, C2, C20orf204, C21orf91, C2CD2L, C2orf68, C3, C4orf50, C6orf136, C6orf141, C8orf44, C8orf58, C8orf76, C9orf43,
C9orf85, CA3, CAAP1, CACHD1, CACNA1A, CACNA1C, CACNA1D, CACNA1F, CACNA1G, CACNA1H, CACNA2D3, CACNA2D4, CACNB3, CACNB4, CACNG1, CACUL1, CALML5, CAMK1, CAMK2A, CAMK2G, CAMK2N1, CAMKK1, CAMKV, CAMSAP3, CAMTA2,
CAND1, CAPN1, CAPN10, CAPN15, CAPN5, CAPRIN1, CARD10, CARD9, CARMIL2, CARMIL3, CARS2, CASK, CASKIN1, CAST, CATIP, CATSPERQ, CBFA2T3, CBX3, CBX6, CBX7, CBX8, CBY1, CC2D1A, CC2D1B, CC2D2B,
CCDC102A, CCDC102B, CCDC106, CCDC122, CCDC142, CCDC144A, CCDC144NL, CCDC157, CCDC159, CCDC169, CCDC18, CCDC183, CCDC187, CCDC196, CCDC40, CCDC57, CCDC6, CCDC85C, CCDC88B, CCDC9, CCK, CCL17, CCN5, CCNE2, CCNL2,
CCNQ, CCNYL1, CCR7, CCR8, CCT5, CCT6B, CD151, CD164L2, CD24, CD248, CD276, CD5, CD7, CDC14B, CDC34, CDC37, CDC37L1, CDC42BPB, CDC42EP4, CDCA5, CDH3, CDHR5, CDK11A, CDK13, CDK18,
CDK3, CDK8, CDK9, CDPF1, CDR2, CDT1, CDX1, CEACAM7, CELF1, CELF2, CELF5, CELF6, CENPA, CENPN, CENPO, CENPT, CENPX, CEP120, CEP131, CEP250, CEP295, CEP295NL, CEP72, CERCAM, CERKL,
CFAP184, CFAP20DC, CFAP263, CFAP36, CFAP46, CFAP74, CGN, CHCHD10, CHD3, CHD6, CHEK1, CHERP, CHID1, CHP1, CHRNA4, CHRNB1, CHST12, CHST3, CHST5, CHST8, CHSY3, CHTF18, CIAO3, CIC, CIDEA,
CINP, CIROZ, CIZ1, CKMT2, CKS2, CLCN2, CLCN7, CLCNKA, CLDN14, CLDN5, CLDN6, CLDND2, CLEC1A, CLHC1, CLIC3, CLIC6, CLIP2, CLIP3, CLMP, CLPSL1, CLPTM1, CLPTM1L, CLSTN1, CLSTN2, CLSTN3,
CLU, CMKLR1, CMTM4, CMTM5, CMTM7, CMTR1, CNDP1, CNGA1, CNIH1, CNIH3, CNKSR1, CNN2, CNNM4, CNOT12, CNPY2, CNTN2, CNTNAP4, CNTNAP5, COA8, COASY, COG6, COL11A1, COL16A1, COL18A1, COL20A1,
COL27A1, COL4A1, COL5A1, COL6A1, COL6A2, COL7A1, COL9A3, COMMD5, COMTD1, COP1, COPE, COPG2, COPS5, COQ10A, COQ8B, CORO1B, CORO7, CORT, COX10, COX4I1, CPA1, CPD, CPLX2, CPN1, CPNE1,
CPNE2, CPSF1, CPSF4, CPT1C, CPXCR1, CR1, CRABP1, CRACDL, CRACR2A, CRACR2B, CRB2, CREB3L2, CREB3L4, CRELD1, CRHR2, CRIPAK, CRLF3, CRMP1, CROCC, CROCC2, CRTAP, CRY1, CS, CSF3R, CSKMT,
CSNK1D, CSNK1E, CSNK1G2, CST2, CTBP1, CTCFL, CTDNEP1, CTDP1, CTDSP2, CTIF, CTNS, CTRC, CTSA, CTSB, CTSD, CTSF, CTTNBP2, CTU2, CUEDC1, CUL4A, CUL7, CXCL1, CXCR4, CXXC5, CYB561,
CYB561D2, CYB5A, CYB5D1, CYB5R1, CYB5R5, CYC1, CYFIP1, CYGB, CYP19A1, CYP26A1, CYP26B1, CYP26C1, CYP27A1, CYP27B1, CYP2D6, CYP46A1, CYP4F3, CYP4V2, CYRIB, CYS1, CYTH3, CZIB, D2HGDH, DAB2IP, DACT1,
DAGLA, DALRD3, DAPP1, DAZL, DBH, DCAF12, DCAF4, DCAF5, DCAF8, DCLRE1C, DCPS, DCST2, DCTN1, DDI2, DDIT4, DDN, DDR1, DDX23, DDX41, DDX42, DDX54, DDX59, DDX60L, DECR1, DELE1,
DENND1C, DENND2A, DENND3, DENND4B, DEPDC5, DGCR6L, DGKE, DGKQ, DGKZ, DGLUCY, DIDO1, DIP2A, DIP2C, DIPK1B, DIS3L2, DISP3, DKKL1, DLG1, DLG4, DLGAP2, DLL4, DLX1, DLX4, DMPK, DMRT2,
DMTN, DNAAF3, DNAAF5, DNAH1, DNAH11, DNAH17, DNAH8, DNAI2, DNAI7, DNAJA1, DNAJA3, DNAJB2, DNAJC10, DNAJC11, DNAJC17, DNAJC5, DNASE1, DNASE1L2, DND1, DNHD1, DNM1, DNM2, DNMT1, DNPH1, DOC2A,
DOCK5, DOCK6, DOCK9, DOK1, DOK3, DOK5, DOLK, DPAGT1, DPCD, DPEP1, DPF3, DPH1, DPM1, DPP7, DPP9, DPY19L3, DPYSL4, DRAM1, DRC4, DRG1, DTNA, DTNB, DTX3L, DTYMK, DUS1L,
DUS3L, DUSP18, DUSP22, DUSP28, DUT, DVL3, DYNC2I2, DYNLL1, DYNLT5, DYRK1B, DYRK3, E2F1, E4F1, EBF4, ECE1, ECEL1, ECHDC2, ECI1, ECSIT, EDARADD, EDC3, EDC4, EEF1A1, EEF1D, EEF2KMT,
EFCAB10, EFCAB13, EFEMP2, EFNA1, EGFL7, EHBP1L1, EHD1, EHMT1, EHMT2, EIF1AD, EIF1AX, EIF2B5, EIF2D, EIF4EBP2, EIF4EBP3, EIF4G2, EIF5, ELANE, ELK3, ELOA, ELOA2, ELOVL1, ELP2, ELP5, EMC6,
EMC9, EME2, EMILIN1, EMILIN2, EML3, EMX1, ENAH, ENDOV, ENGASE, ENO3, ENOX1, ENPP7, ENTPD6, ENTPD8, EOLA1, EP300, EPCAM, EPHA4, EPHB2, EPHB6, EPN1, EPOR, EPS8L2, ERF, ERFE,
ERI2, ERICH1, ESAM, ESPN, ESPNL, ESR2, ESRP2, ETF1, ETFB, ETV2, EVI5L, EVL, EVPL, EVX1, EWSR1, EXD1, EXOC3, EXOC7, EXOSC6, EXPH5, EXTL2, EYA3, F12, F3, FAABTP,
FAAH2, FAAP100, FAAP20, FADS6, FAM110A, FAM117A, FAM131A, FAM131B, FAM167A, FAM177A1, FAM178B, FAM193A, FAM193B, FAM20A, FAM216A, FAM221A, FAM222B, FAM227A, FAM229A, FAM234A, FAM240C, FAM3A, FAM3B, FAM43A, FAM47E,
FAM53A, FAM53B, FAM86B2, FAM9C, FANCG, FARP1, FARSA, FASN, FASTK, FAT4, FBF1, FBLN2, FBP1, FBRS, FBRSL1, FBXL16, FBXL20, FBXL6, FBXO2, FBXO28, FBXO33, FBXO34, FBXO43, FBXO45, FBXO9,
FBXW11, FBXW7, FCGRT, FERMT3, FEV, FGF11, FGF6, FGFR1, FGFR3, FGFRL1, FGL1, FHDC1, FHOD3, FITM2, FJX1, FKBP3, FKBP4, FLII, FLNB, FLYWCH1, FMNL1, FMNL3, FN3KRP, FNDC3A, FNDC5,
FOS, FOSL1, FOXB2, FOXG1, FOXL1, FOXL2, FOXL2NB, FOXL3, FOXN1, FOXR1, FPGS, FREY1, FRMD1, FRMD6, FRMD8, FSCN1, FSTL3, FTH1, FTSJ3, FUBP3, FUS, FUT8, FYTTD1, FZD6, FZR1,
GAA, GABBR1, GABBR2, GADD45G, GAK, GALK2, GALNS, GALNT10, GALNT9, GALP, GALT, GAS2, GAS2L1, GATA2, GATA3, GATA4, GATA6, GATM, GBP2, GBX2, GCA, GCC2, GCGR, GCN1, GDF15,
GDPD1, GEMIN7, GEN1, GET4, GFAP, GFI1B, GFPT2, GFRA2, GFUS, GGPS1, GGT1, GGT6, GHSR, GIPC1, GIT1, GKAP1, GLMP, GLRA3, GLRX5, GLS2, GLUD1, GLUL, GLYR1, GMFB, GMIP,
GNA11, GNAI2, GNAI3, GNAO1, GNAS, GNAT2, GNB4, GNMT, GNPDA2, GOLGA1, GOLGA2, GOLGA3, GOLGA7B, GOLGA8B, GOPC, GORASP2, GOSR1, GOSR2, GPC1, GPR107, GPR108, GPR132, GPR137, GPR137C, GPR155,
GPR161, GPR17, GPR176, GPR26, GPR35, GPR39, GPR4, GPS1, GPSM1, GPT, GRAMD1A, GRAMD1B, GRB10, GRB2, GREB1, GREB1L, GRIA4, GRIFIN, GRIN2A, GRIN2B, GRIN2C, GRINA, GRIP2, GRK1, GRK6,
GRM2, GRM4, GRN, GRPEL1, GRTP1, GSDMD, GSDME, GSE1, GSKIP, GSN, GSR, GSTM4, GSTO2, GSTP1, GTF2E1, GTF2E2, GTF2H5, GTF2I, GTF2IRD1, GTF3A, GTF3C1, GTF3C5, GTPBP3, GUCA2A, GUK1,
GUSB, GZF1, H1-10, H1-8, H2AP, H2BC4, H3-3A, HACD2, HAUS4, HAVCR2, HCCS, HDAC1, HDAC10, HDAC2, HDAC3, HDAC5, HDAC6, HDAC7, HDGF, HDGFL3, HDLBP, HEBP2, HECTD4, HELZ, HEMK1,
HERC1, HGFAC, HGS, HHIPL1, HIF1A, HLA-B, HLA-DRA, HM13, HMCN2, HMG20B, HMGCR, HMOX2, HMX3, HNRNPA2B1, HNRNPC, HNRNPH1, HOGA1, HOOK2, HOXA10, HOXA9, HOXB6, HOXB7, HOXD11, HPCA, HPCAL1,
HPN, HR, HS3ST1, HS3ST5, HSD11B1L, HSF1, HSF4, HSP90AA1, HSPA4, HSPG2, HYAL2, HYAL3, HYDIN, HYLS1, ICAM3, ICE2, ID2, IDS, IER2, IFI6, IFITM5, IFNA6, IFT140, IFT172, IFT20,
IFT22, IFT43, IFT54, IGF2BP3, IGFALS, IGFBP6, IGHG1, IGHG4, IGHMBP2, IGLV9-49, IKZF1, IL18BP, IL1R2, IL40, IL4R, ILDR1, ILF3, IMP3, IMPG1, INCA1, INF2, ING5, INPP5A, INPP5K, INPPL1,
INSL3, INTS11, INTS9, IPO4, IQANK1, IQCH, IQGAP2, IRAK1, IRF7, IRF8, IRGM, IRX3, IRX4, ISCA2, ISLR2, ITGA2B, ITGA3, ITGAL, ITGB1, ITGB2, ITGB4, ITGB5, ITGB7, ITIH3, ITPRID2,
IZUMO2, IZUMO4, JAG1, JAG2, JAK3, JHY, JMJD7, JOSD2, JSRP1, KANK2, KANSL2, KAT14, KAT2A, KAT7, KBTBD11, KBTBD4, KBTBD8, KCNAB1, KCNAB2, KCNC3, KCND3, KCNG1, KCNIP4, KCNJ10, KCNJ11,
KCNK10, KCNK13, KCNK17, KCNK4, KCNN2, KCNQ2, KCNS1, KCNS2, KCNT1, KCP, KCTD1, KCTD11, KCTD17, KCTD6, KDM2B, KDM6B, KDM7A, KEAP1, KHDC1, KIAA1614, KIF11, KIF16B, KIF17, KIF1A, KIF1C,
KIF26A, KIF3A, KIFC3, KIT, KLF17, KLHDC4, KLHDC8A, KLHL17, KLHL20, KLHL29, KLHL36, KLK11, KLLN, KMT2A, KMT2D, KMT5B, KRABD3, KRCC1, KRT37, KRT5, KRT8, KRTAP10-2, KRTAP5-5, KSR1, L1CAM,
L3MBTL1, LAMA2, LAMA5, LAMB2, LAMP3, LAMTOR1, LAMTOR2, LAP3, LARGE2, LARP6, LAT, LBH, LBHD1, LCN12, LCN9, LDHB, LDLRAP1, LEFTY2, LENEP, LENG1, LEPROTL1, LETM1, LFNG, LGALS3BP, LGALS8,
LGI4, LGMN, LGR5, LGR6, LHB, LHFPL2, LHPP, LHX1, LIG1, LIG4, LILRA1, LILRA2, LIMD1, LIMS1, LIMS2, LIN52, LINGO1, LIPE, LIPG, LLGL2, LMF1, LMNB2, LMTK1, LMTK2, LMTK3,
LMX1B, LNPK, LOC400499, LOX, LOXL2, LPAR1, LPCAT1, LPCAT4, LRFN3, LRP1, LRP8, LRRC20, LRRC41, LRRC43, LRRC45, LRRC8C, LRRFIP2, LRRK1, LRSAM1, LRTM2, LSM5, LSM7, LSP1, LTBP3, LTBP4,
LTBR, LTK, LTO1, LUC7L3, LUZP2, LY6G5C, LY6L, LYNX1, LYPD1, LYPD3, LYSET, LZTR1, LZTS2, MAB21L4, MACROD1, MACROH2A2, MAD1L1, MAD2L2, MADCAM1, MAEA, MAEL, MAG, MAGI1, MAMDC4, MAN1A1,
MAN1C1, MAN2A1, MAN2C1, MAP2K3, MAP2K4, MAP2K7, MAP3K11, MAP3K3, MAP3K4, MAP3K6, MAP3K9, MAP4K1, MAP4K2, MAP7, MAP7D1, MAPK13, MAPK14, MAPK9, MAPRE2, MARCKSL1, MARK3, MARK4, MAST3, MAT2A, MATCAP1,
MAU2, MBD1, MBD3L1, MBNL1, MBOAT7, MBP, MCAM, MCAT, MCCC1, MCEE, MCF2L, MCF2L2, MCM3AP, MCM7, MCMBP, MCRIP1, MCRIP2, MCUB, MDGA1, MDM2, MED15, MED17, MED28, MED29, MED31,
MED4, MEF2B, MEGF10, MEGF6, MEI1, MEPCE, MEST, MET, METRN, METRNL, METTL23, METTL4, MFAP3L, MFN2, MGA, MGAT1, MGAT2, MGAT4B, MGAT4C, MIA2, MIB2, MICAL1, MICALL2, MICB, MICOS10,
MICOS10-NBL1, MIMS2, MINK1, MIOS, MIR1915HG, MISP, MISP3, MKNK2, MLC1, MLLT1, MLLT6, MLPH, MLST8, MMP11, MMP15, MMP17, MMP23B, MMS19, MOB2, MOGAT1, MOK, MOV10L1, MPDU1, MPDZ, MPND,
MPO, MPRIP, MPV17, MPZL1, MRGBP, MRGPRG, MRM3, MROH1, MROH6, MRPL12, MRPL13, MRPL15, MRPL21, MRPL28, MRPL37, MRPL43, MRPL55, MRPL57, MRPL9, MRPS11, MRPS16, MRPS23, MRPS33, MRPS34, MS4A8,
MSH5, MSL1, MSLNL, MSRB1, MST1R, MTA1, MTA2, MTDH, MTERF4, MTF1, MTFR1L, MTG2, MTHFD2L, MTHFS, MTLN, MTMR2, MTMR9, MUC2, MUC5B, MVD, MXI1, MYBBP1A, MYBL1, MYBPC2, MYCBP,
MYCBPAP, MYH14, MYH7B, MYL5, MYO15B, MYO18A, MYO18B, MYO1C, MYO1G, MYO3A, MYO9A, MYOM2, MYORG, MYRIP, N4BP2, NAA20, NAA30, NAA38, NAA80, NAB2, NANP, NAP1L1, NAP1L6P, NAPA, NAPB,
NAPRT, NARS2, NAT10, NAT16, NAV2, NBPF1, NCLN, NCOA2, NCOR2, NDOR1, NDRG1, NDRG2, NDRG4, NDUFA11, NDUFA12, NDUFAF3, NDUFAF4, NDUFAF6, NDUFC1, NDUFS2, NDUFS3, NDUFS7, NDUFS8, NECAB3, NECTIN2,
NECTIN3, NEIL1, NEK10, NEK3, NELFA, NEMP1, NEU2, NEU4, NEURL2, NEURL3, NEUROD1, NEUROG2, NFATC1, NFE2L1, NFE2L2, NFIC, NFS1, NFYC, NGEF, NHERF2, NHLRC1, NHLRC4, NIBAN2, NID1, NIM1K,
NINJ2, NIPAL1, NIPAL4, NIPSNAP2, NKAIN1, NKAIN4, NKIRAS1, NKPD1, NKX2-8, NKX6-2, NKX6-3, NLRC3, NLRC5, NLRP12, NME1, NME2, NMNAT3, NMRAL1, NMT1, NOL4, NOL7, NOM1, NOP53, NOS3, NOSIP,
NOTCH1, NOTCH3, NPAP1, NPAS1, NPC1, NPC2, NPDC1, NPHS1, NPLOC4, NPR3, NPRL2, NPTX1, NPTX2, NPY, NPY1R, NPY2R, NR1H2, NR5A1, NRBP1, NRG1, NRIP3, NRL, NRN1, NRXN3, NSD1,
NSD3, NSMAF, NSMCE2, NSMF, NSUN2, NT5DC2, NTAQ1, NTMT1, NTNG1, NUCLEOLIN, NUDC, NUDT10, NUDT17, NUP188, NUP54, NUP58, NUP62, NUSAP1, NXN, NYAP1, OAZ1, OAZ3, OBSCN, OCEL1, OCM2,
OCRL, OGFOD3, OIP5, ONECUT1, OPA1, OPCML, OPLAH, OPRL1, OR2W3, ORAI3, OSBPL1A, OSBPL5, OSGIN1, OTUB1, OVOL1, OXA1L, OXTR, P2RY6, P3R3URF, P3R3URF-PIK3R3, PABPC1, PACRGL, PACSIN1, PAFAH1B1, PAG1,
PAIP1, PAIP2, PAK4, PAK5, PALM2AKAP2, PAMR1, PANK4, PAOX, PAPSS1, PAQR4, PARD3, PARL, PARP10, PARP9, PASK, PAX2, PBX3, PBX4, PC, PCBP3, PCDHA11, PCDHGA7, PCDHGC4, PCGF2, PCID2,
PCM1, PCMTD2, PCNX3, PCOLCE, PCYOX1L, PCYT1A, PCYT2, PDE2A, PDE3A, PDE4A, PDE4C, PDE8A, PDE9A, PDGFA, PDGFB, PDGFRB, PDLIM2, PDLIM7, PDP1, PDPK1, PDSS2, PDXDC1, PDXK, PDXP, PDZD7,
PDZD8, PEAK3, PEDS1, PEDS1-UBE2V1, PEF1, PEMT, PEPD, PER1, PER2, PET117, PEX11A, PEX16, PEX2, PEX26, PEX39, PFKFB3, PFKFB4, PFN3, PGBD5, PGLS, PGM1, PGPEP1L, PGS1, PHACTR1, PHACTR3,
PHAX, PHC2, PHF12, PHF19, PHF2, PHF23, PHGDH, PHKA2, PHLDA2, PHLDB1, PHOX2A, PHYH, PHYKPL, PI4KA, PICK1, PIDD1, PIEZO1, PIGG, PIGL, PIGN, PIGQ, PIK3CA, PIK3CD, PIK3R5, PILRA,
PIMREG, PIP5K1A, PIP5K1C, PIPOX, PITPNC1, PITPNM1, PJVK, PKD1, PKD2, PKDCC, PKM, PKMYT1, PKP3, PLA2G15, PLA2G4B, PLA2G4E, PLA2G6, PLA2G7, PLCB3, PLCD1, PLCD3, PLCH2, PLCL2, PLCXD1, PLEC,
PLEKHA7, PLEKHA8, PLEKHG3, PLEKHG5, PLEKHH3, PLEKHJ1, PLEKHM1, PLEKHO1, PLIN3, PLIN4, PLK1, PLK2, PLK5, PLLP, PLOD3, PLPBP, PLPP7, PLPPR3, PLSCR3, PLTP, PLXDC2, PLXNA3, PLXNA4, PLXNB2, PLXNC1,
PLXND1, PMEL, PNMA8A, PNPLA6, PNPLA7, PNRC2, PODN, PODXL, POLD1, POLE, POLI, POLN, POLR1C, POLR2G, POLR2H, POLRMT, POMC, POPDC1, POR, POU2F2, POU4F3, PPDPF, PPFIA3, PPFIA4, PPID,
PPIL2, PPM1A, PPM1M, PPM1N, PPP1R12C, PPP1R13L, PPP1R14B, PPP1R16A, PPP1R16B, PPP1R1B, PPP1R37, PPP1R3C, PPP1R7, PPP1R9B, PPP2CA, PPP2R3B, PPP2R5C, PPP4R3A, PPT1, PRAP1, PRC1, PRCD, PRDM15, PRDM16, PRDX6,
PRELID3A, PRF1, PRKAG2, PRKAG3, PRKCB, PRKCH, PRKCQ, PRKCSH, PRKCZ, PRKG2, PRKRA, PRMT1, PRMT2, PRMT7, PRR14L, PRR15, PRR5, PRR5L, PRRC1, PRSS22, PRSS27, PRSS3, PRSS42P, PRSS51, PRSS8,
PRTN3, PSD, PSEN1, PSMC3, PSMC5, PSMD11, PSMD2, PSMG2, PSRC1, PTBP1, PTCD1, PTEN, PTGES2, PTH1R, PTK2, PTK2B, PTK6, PTMA, PTOV1, PTP4A3, PTPA, PTPMT1, PTPN11, PTPN6, PTPN9,
PTPRA, PTRH1, PTRHD1, PTTG1IP, PUDP, PUM2, PWWP2A, PWWP3A, PXN, PYCARD, PYCR1, PYROXD2, QPRT, QRFP, QRFPR, QTGAL, QTRT1, RAB11FIP2, RAB11FIP3, RAB26, RAB27A, RAB2A, RAB33B, RAB35, RAB37,
RAB8A, RAC2, RAD51, RAD54B, RAD9A, RAI1, RALGAPA2, RALGDS, RALGPS2, RAN, RANBP1, RANBP17, RANGAP1, RAPGEF1, RAPGEF3, RAPGEF5, RAPGEFL1, RAPSN, RARRES1, RASA4, RASAL2, RASGEF1B, RASGRP2, RASGRP3, RASSF10,
RAX, RBBP8NL, RBKS, RBM11, RBM15B, RBM20, RBM22, RBM24, RBM28, RBM43, RBMS3, RBMXL3, RBP4, RBPJ, RBPMS, RBSN, RC3H2, RCAN2, RCAN3, RCBTB1, RCC1L, RCC2, RCN1, RCOR3, RECQL4,
RECQL5, REEP5, REEP6, RELB, RELCH, RELL2, REPS1, REX1BD, REXO1, REXO5, RFC2, RFLNA, RFNG, RFXANK, RGL1, RGL4, RGMA, RGMB, RGS11, RGS12, RGS19, RHBDD1, RHBDD2, RHBDD3, RHBDF2,
RHOBTB1, RHOC, RHOF, RHOG, RHOT2, RHOU, RIBC2, RILPL1, RIMKLA, RIMOC1, RIN1, RIOX1, RIPK1, RIPOR1, RITA1, RMC1, RMND5B, RNASE4, RNASET2, RND2, RNF121, RNF123, RNF183, RNF213, RNF227,
RNF4, RNF40, RNPEP, RNPEPL1, RNPS1, ROBO1, ROMO1, ROPN1L, RORA, RORC, RPAP2, RPH3AL, RPL10, RPL15, RPL27, RPL3, RPL36AL, RPL8, RPLP2, RPP38, RPS23, RPS25, RPS6KA1, RPS6KA5, RPUSD1,
RPUSD2, RRAS, RRAS2, RRBP1, RREB1, RRP1, RRP15, RRP1B, RRP8, RSRC1, RSU1, RTBDN, RTKN, RTKN2, RTN2, RTN4RL1, RUBCN, RUSC2, RUSF1, RUVBL2, S1PR4, SACK1D, SACK1E, SACK1G, SACK1H,
SAFB, SAFB2, SAMD11, SAMD4A, SAMTOR, SAPCD1, SAR1B, SARDH, SART1, SATB2, SBDS, SBF1, SBNO2, SCAF8, SCAP, SCAPER, SCARB2, SCARF1, SCD5, SCLY, SCN4A, SCNN1A, SCNN1D, SCRIB, SCRN2,
SCX, SDC2, SDF4, SDR39U1, SEC13, SEC14L5, SEC61B, SECISBP2, SEH1L, SEL1L, SELENBP1, SELENOI, SELENOK, SELENOO, SELENOW, SELPLG, SEMA4A, SEMA4B, SEMA4D, SEMA5B, SEMA6C, SENP8, SEPTIN5, SEPTIN9, SERGEF,
SETD1B, SETD6, SETD9, SEZ6L, SEZ6L2, SF3A1, SFSWAP, SFT2D1, SFTA2, SFXN5, SGK2, SGMS1, SGO1, SGPL1, SGSM2, SH2B1, SH2B2, SH2D3C, SH2D6, SH3BP2, SH3GLB2, SH3PXD2B, SH3RF3, SH3TC1, SHANK1,
SHFL, SHISA2, SHISA5, SHISA9, SHKBP1, SHMT1, SHOX, SHOX2, SHPK, SIDT2, SIGIRR, SIGMAR1, SINHCAF, SIPA1, SIVA1, SKA3, SKI, SKP1, SKP2, SLC12A4, SLC12A7, SLC12A8, SLC13A5, SLC15A4, SLC16A13,
SLC16A3, SLC17A7, SLC19A1, SLC1A6, SLC22A12, SLC22A4, SLC22A5, SLC23A1, SLC24A4, SLC25A22, SLC25A28, SLC25A37, SLC25A39, SLC25A42, SLC25A45, SLC25A6, SLC26A6, SLC27A3, SLC2A5, SLC30A7, SLC33A2, SLC34A3, SLC35B3, SLC35E4, SLC35F6,
SLC37A1, SLC38A1, SLC38A6, SLC39A10, SLC41A3, SLC44A1, SLC45A4, SLC49A3, SLC4A11, SLC4A8, SLC51A, SLC52A1, SLC52A2, SLC5A1, SLC5A5, SLC5A6, SLC67A2, SLC68A1, SLC6A12, SLC6A2, SLC6A5, SLC7A10, SLC7A6OS, SLC9D1, SLCO4A1,
SLCO4C1, SLFN13, SLITRK5, SLMAP, SLX4, SLX9, SMAD2, SMAD7, SMAP2, SMARCA2, SMARCA4, SMARCD3, SMC3, SMG9, SMIM10, SMIM10L1, SMIM29, SMIM5, SMO, SMTN, SNAP29, SND1, SNRNP70, SNRPA1, SNRPD2,
SNX18, SNX19, SNX22, SNX3, SNX8, SOCS1, SOCS7, SOHLH2, SORBS3, SP2, SP6, SP9, SPATS1, SPATS2, SPEG, SPG7, SPHK1, SPIRE2, SPMAP1, SPMAP2, SPNS2, SPO11, SPON1, SPPL2B, SPRY2,
SPRYD7, SPSB1, SPSB3, SPTLC1, SQOR, SRC, SRD5A3, SRMS, SRPRB, SRRM2, SRSF9, SS18L1, SSBP3, SSBP4, SSH3, SSNA1, SSPOP, SSR1, ST14, ST6GALNAC4, ST8SIA1, STAG1, STAM2, STARD6, STARD7,
STARD8, STAT5A, STAT5B, STC2, STEAP1, STK11, STK11IP, STK17B, STK25, STK31, STK4, STKLD1, STOML1, STPG3, STPG4, STRADA, STRN4, STUB1, STX10, STX16, STX16-NPEPL1, STX18, STX1A, STX4, STXBP1,
STXBP2, SUGP1, SULF2, SULT2B1, SULT4A1, SUMO4, SUN2, SUOX, SUPT16H, SUPT20H, SUSD4, SVIP, SYCE1, SYMPK, SYNGR1, SYNPO2L, SYT8, SYTL1, SZRD1, TACC3, TACO1, TADA2B, TAF1C, TAF1D, TAF5L,
TAF6L, TAF7, TAFAZZIN, TAGLN2, TANGO2, TAS1R1, TAS1R3, TAX1BP3, TBC1D10C, TBC1D13, TBC1D16, TBC1D24, TBC1D4, TBC1D5, TBC1D8, TBCB, TBCD, TBKBP1, TBL1XR1, TBL3, TBX15, TBX21, TBXA2R, TCEA2, TCERG1L,
TCF21, TCF3, TCL1A, TCP11L1, TCP11L2, TDP1, TDRD7, TDRP, TEAD4, TECPR1, TECPR2, TEDC2, TELO2, TENT4B, TENT5C, TEP1, TESC, TESK1, TET2, TET3, TEX261, TEX30, TF, TFAP2A, TFAP4,
TFDP1, TFR2, TGFB1, TGIF1, TGM6, TH, THAP4, THAP7, THBD, THBS3, THOP1, TIAL1, TICAM1, TIE1, TIGD7, TIMM29, TIMM44, TIMP2, TINAGL1, TIPARP, TJP1, TJP3, TKTL2, TLCD2, TLCD3B,
TLE2, TLE3, TLE6, TLL1, TLL2, TLX1, TM2D1, TM2D2, TM2D3, TMBIM6, TMC4, TMC6, TMC8, TMED1, TMED5, TMEM105, TMEM116, TMEM120A, TMEM129, TMEM132A, TMEM161A, TMEM163, TMEM175, TMEM184A, TMEM203,
TMEM220, TMEM223, TMEM225B, TMEM235, TMEM25, TMEM254, TMEM255B, TMEM259, TMEM45A, TMEM52, TMEM63A, TMEM67, TMEM69, TMEM70, TMEM86B, TMEM94, TMEM97, TMOD3, TMOD4, TMPRSS2, TMPRSS4, TMPRSS9, TMX3, TNFAIP1, TNFRSF10B,
TNFRSF11B, TNFRSF12A, TNFRSF14, TNFRSF18, TNFRSF19, TNFRSF4, TNFRSF6B, TNIP3, TNK2, TNNC1, TNNI2, TNNT2, TNNT3, TNPO1, TNPO2, TNRC6A, TNS1, TNS2, TNS3, TOB2, TOP1MT, TOP3B, TOR1B, TOX2, TP53BP2,
TP53I11, TP53I13, TP53INP1, TP73, TPCN2, TPD52, TPGS1, TPM1, TPM2, TPM4, TPRA1, TPRG1L, TPRN, TPST1, TPST2, TRABD, TRADD, TRAF2, TRAF3, TRAM1, TRAM1L1, TRAPPC10, TRAPPC12, TRAPPC14, TRAPPC4,
TRBJ2-7, TRDMT1, TREML4, TRIM24, TRIM26, TRIM35, TRIM36, TRIM39, TRIM47, TRIM50, TRIM56, TRIM61, TRIM8, TRIP10, TRIR, TRIT1, TRMT2A, TRMT44, TRPA1, TRPM2, TRRAP, TSC2, TSEN34, TSHZ1, TSPAN32,
TSPAN4, TSPAN9, TSPEAR, TSPOAP1, TSR1, TSSK3, TTC12, TTC16, TTC24, TTC31, TTC38, TTC39C, TTC7A, TTC7B, TTLL11, TTLL3, TTYH1, TTYH2, TTYH3, TUBB4A, TUBB4B, TUBGCP2, TUBGCP3, TULP1, TUT4,
TWNK, TWSG1, TXNRD2, TYK2, TYSND1, UBA7, UBAC1, UBALD1, UBE2D3, UBE2E3, UBE2I, UBN1, UBTD1, UBXN2A, UBXN4, UCKL1, UCN2, UGDH, ULK1, ULK2, ULK3, UMODL1, UNC13D, UNC45A, UNC5A,
UNG, UNKL, UPB1, UPF1, UPK2, UQCC3, UQCC5, UQCRH, USF1, USF2, USP19, USP33, USP40, UTP15, UTS2R, UVRAG, UVSSA, VAC14, VAMP1, VANGL2, VASH2, VAT1, VAV2, VDR, VGLL4,
VILL, VIM, VIPR1, VOPP1, VPS18, VPS9D1, VSIG10, VSTM5, VTI1B, VWA3B, VWA5B2, WASHC5, WDFY1, WDFY2, WDR18, WDR24, WDR27, WDR35, WDR38, WDR5, WDR53, WDR59, WDR6, WDR81, WDR82,
WDR86, WDR90, WDR93, WDR97, WFS1, WIZ, WNK2, WNT10B, WNT6, WNT7B, WNT9A, WRAP53, WRAP73, WT1, XAB2, XKR4, XKR5, XPC, XRCC2, XRCC3, YBEY, YBX2, YES1, YIPF2, YIPF3,
YRDC, YWHAZ, YY1, ZAP70, ZBP1, ZBTB1, ZBTB17, ZBTB2, ZBTB21, ZBTB42, ZBTB7A, ZBTB8B, ZC2HC1C, ZC3HAV1, ZCCHC2, ZCWPW1, ZDHHC1, ZDHHC11, ZFAND2A, ZFP30, ZFP36L1, ZFR, ZFTRAF1, ZFYVE21, ZFYVE26,
ZFYVE28, ZG16B, ZGLP1, ZGPAT, ZHX2, ZIK1, ZNF106, ZNF114, ZNF12, ZNF141, ZNF148, ZNF25, ZNF264, ZNF266, ZNF276, ZNF281, ZNF3, ZNF311, ZNF316, ZNF331, ZNF341, ZNF343, ZNF398, ZNF419, ZNF469,
ZNF496, ZNF501, ZNF513, ZNF541, ZNF558, ZNF57, ZNF573, ZNF575, ZNF583, ZNF584, ZNF610, ZNF615, ZNF677, ZNF687, ZNF689, ZNF692, ZNF695, ZNF696, ZNF7, ZNF713, ZNF721, ZNF768, ZNF771, ZNF774, ZNF786,
ZNF792, ZNF800, ZNF805, ZNF837, ZNF839, ZNFX1, ZNHIT1, ZSCAN10, ZSWIM3, ZSWIM6, ZSWIM7, ZSWIM9

Transcription factor: BCHE (butyrylcholinesterase)
